Cell type: Stromal cell, Colorectum, Colorectal Cancer
Species: Homo sapiens
Database: CellMarker 2.0
Cell Ontology: CL:0000499
Papers: Single-Cell-Derived Primary Rectal Carcinoma Cell Lines Reflect Intratumor Heterogeneity Associated with Treatment Response. Clinical cancer research : an official journal of the American Association for 2020 (PMID 32253233) | Overexpression of transposable elements is associated with immune evasion and poor outcome in colorectal cancer. European journal of cancer (Oxford, England : 1990) 2021 (PMID 34492588)
Tissue: Colorectum
Condition: Colorectal Cancer

Marker genes (2):
- vimentin: experiment (PMID 32253233)
- DCN (decorin): experiment (PMID 34492588)
